taurine
Homo sapiens, DSigDB

Evidence: text mining of abstracts

Genes named with it (59):
- GFAP (glial fibrillary acidic protein): PMID 21376105, 22476345, 21477161, 20484951, 20082296, 21842271
- WDTC1 (WD and tetratricopeptide repeats 1): PMID 22117450, 24911264, 21188517, 23462569, 21787701, 21080220
- CYREN (cell cycle regulator of NHEJ): PMID 20578008, 22739941, 20362032, 24038203, 23401310, 22570299
- BBS9 (Bardet-Biedl syndrome 9): PMID 23751200, 21439149, 22619591, 21917314, 24132719, 24610835
- SLC25A20 (solute carrier family 25 member 20): PMID 23968934, 20804589, 23421171, 20668364, 20804613, 20804594
- LEP (leptin): PMID 23392875, 23392876, 24178768, 23998525, 23392949, 24625365
- MAS1 (MAS1 proto-oncogene, G protein-coupled receptor): PMID 22225526, 21823183, 21080935, 20507057, 20101607
- PTK2B (protein tyrosine kinase 2 beta): PMID 22526240, 23392922, 20711845, 23630144, 23630144
- CSAD (cysteine sulfinic acid decarboxylase): PMID 22907836, 24639894, 20082296, 20082296, 23972067, 23972067
- RHO (rhodopsin): PMID 19784807, 21739148, 20532979, 23392931, 23213414, 23170060
- GCG (glucagon): PMID 22489184, 23488746, 23488746, 20804628, 24400998
- GAD1 (glutamate decarboxylase 1): PMID 23392934, 20009027, 23038267, 23392935, 24239130, 23972067
- DECR1 (2,4-dienoyl-CoA reductase 1): PMID 20827495, 23485709, 23380360, 23848484, 21453287, 23719542
- BCL2 (BCL2 apoptosis regulator): PMID 22693912, 22932950, 20804583, 23968934, 23619568, 20804591
- JUP (junction plakoglobin): PMID 21068774, 20484951, 20599618, 23963537, 21188517, 23801921
- SLC6A8 (solute carrier family 6 member 8): PMID 22252611, 22252611, 24312660, 21352605, 20606323
- AURKB (aurora kinase B): PMID 21914718, 24492838, 23045337, 22544747, 22383088, 20804594
- REXO1L1P (REXO1 like 1, pseudogene): PMID 21870645, 23583301, 22623520, 20804611, 23681104
- CASP3 (caspase 3): PMID 22693912, 22383089, 20804586, 21250777, 23182339, 22932950
- HSPA5 (heat shock protein family A (Hsp70) member 5): PMID 20804591, 21605547, 22146761, 23392878, 23392887
- TP53 (tumor protein p53): PMID 23331343, 20804603, 23392883, 21295553, 21476075
- ABCA1 (ATP binding cassette subfamily A member 1): PMID 22707265, 20056734, 20056734, 20033237, 20166895, 20067817
- ALB (albumin): PMID 23070961, 23467560, 23467560, 21187060, 22726558, 24942957
- ROS1 (ROS proto-oncogene 1, receptor tyrosine kinase): PMID 22626456, 20827495, 20599618, 20166895, 20067817, 21295553
- IRF6 (interferon regulatory factor 6): PMID 21674239, 21805098, 22579116, 20804593, 23977409
- MPO (myeloperoxidase): PMID 23581551, 22683413, 20018169, 20018169, 24455859, 22194669
- CYP2C8 (cytochrome P450 family 2 subfamily C member 8): PMID 21425780, 22228769, 20166895, 20067817, 22302365, 20233948
- OPTN (optineurin): PMID 22523976, 23035530, 24178768, 21605007, 21476075
- SPARC (secreted protein acidic and cysteine rich): PMID 19658200, 23968934, 22626456, 20862501, 23428743
- VEGFA (vascular endothelial growth factor A): PMID 24602777, 24707287, 23392871, 20233948, 24530657
- EPHB2 (EPH receptor B2): PMID 22916184, 20033237, 21295553, 21765607, 22130357, 20830294
- GAD2 (glutamate decarboxylase 2): PMID 22526240, 23392922, 23392944, 20804588, 20804628, 23972067
- LYZ (lysozyme): PMID 21850928, 23590281, 22451386, 24039776, 22750692, 24911264
- HBB (hemoglobin subunit beta): PMID 23580884, 20597895, 20864460, 24432996, 21336800, 22375541
- CEBPZ (CCAAT enhancer binding protein zeta): PMID 20804591, 20804591, 20804592, 22080215, 22080215, 22146761
- CDON (cell adhesion associated, oncogene regulated): PMID 22045384, 24639894, 21039937, 24646840, 19633968, 19633968
- PLAU (plasminogen activator, urokinase): PMID 23789313, 24323587, 23686245, 23433181, 23392878
- TNF (tumor necrosis factor): PMID 20674770, 20804613, 20804613, 20804593, 21745598, 20100858
- ST3GAL4 (ST3 beta-galactoside alpha-2,3-sialyltransferase 4): PMID 22414371, 20804623, 23848484, 21139234, 20853444, 20804590
- ATP8A2 (ATPase phospholipid transporting 8A2): PMID 22131855, 23392865, 20600599, 22626456, 21544851, 21350800
- FGF19 (fibroblast growth factor 19): PMID 23981126, 23981126, 23238290, 23238290, 21180614
- CYGB (cytoglobin): PMID 22936315, 23182339, 24493665, 23609606, 20067817
- NPHS1 (NPHS1 adhesion molecule, nephrin): PMID 21736807, 23695273, 22910804, 22333514, 24056080, 23392866
- PNPLA3 (patatin like domain 3, 1-acylglycerol-3-phosphate O-acyltransferase): PMID 23392875, 23392876, 24178768, 24065043, 23392949, 24625365
- SLC6A6 (solute carrier family 6 member 6): PMID 22355315, 23926282, 24321512, 22391325, 23436610, 24781822
- SLC17A5 (solute carrier family 17 member 5): PMID 21465807, 23588437, 20804629, 19263195, 21322952
- CASP9 (caspase 9): PMID 22664788, 21710101, 23392883, 20067817, 21295553, 21476075
- HMOX1 (heme oxygenase 1): PMID 23392941, 22344537, 20074672, 23630144, 23630144, 21765607
- ISYNA1 (inositol-3-phosphate synthase 1): PMID 23392896, 21478495, 21952043, 21952043, 21637907, 20804629
- SLC7A1 (solute carrier family 7 member 1): PMID 23461173, 23766861, 24197293, 24462911, 21418563, 24262488
- PCNA (proliferating cell nuclear antigen): PMID 22397092, 22397092, 23433181, 22130357, 22773562, 23669448
- IL6 (interleukin 6): PMID 24093540, 19831872, 19831872, 20430256, 22579116, 22579116
- LDHA (lactate dehydrogenase A): PMID 21471718, 20618838, 24195702, 24195702, 24502639, 23392886
- SOD1 (superoxide dismutase 1): PMID 22235421, 23180277, 23392885, 24262488, 20599618, 20804629
- CSN2 (casein beta): PMID 22430354, 23102962, 23102962, 23102962, 24124612, 22053731
- SLC6A3 (solute carrier family 6 member 3): PMID 23616711, 22090150, 21949156, 24379976, 22739941, 23392926
- GPX1 (glutathione peroxidase 1): PMID 21870645, 22961384, 23583301, 24932194, 24197293, 23392886
- INS (insulin): PMID 24330634, 21321035, 20804585, 21562089, 21537880, 24967364
- SST (somatostatin): PMID 23392936, 24723248, 24436002, 23392944, 23963537, 23392935
